GO term: IDP phosphatase activity
Species: Bos taurus
Database: Gene Ontology annotations
Description: Catalysis of the reaction: IDP + H2O = IMP + H+ + phosphate.
Identifier: GO:1990003
Synonyms: IDPase activity; inosine diphosphatase activity; inosine-diphosphatase activity
Parent terms: is a nucleoside diphosphate phosphatase activity
Aspect: molecular function
Evidence codes: IEA electronic annotation; ISS sequence or structural similarity

Genes annotated directly (4):
- ENTPD1 (ectonucleoside triphosphate diphosphohydrolase 1): enables, ISS; IEA
- NUDT16 (nudix hydrolase 16): enables, IEA; ISS
- ENTPD5 (ectonucleoside triphosphate diphosphohydrolase 5 (inactive)): enables, ISS; IEA
- ENTPD6 (ectonucleoside triphosphate diphosphohydrolase 6): enables, IEA
